# hsa-miR-612

Organism: Homo sapiens
Source: Harmonizome dataset TargetScan Predicted Conserved microRNA Targets
Set type: microRNA
Association: target gene-microRNA associations predicted using conserved miRNA seed sequences
Measurement: association by computational motif search

microRNA 612. microRNAs (miRNAs) are short (20-24 nt) non-coding RNAs that are involved in post-transcriptional regulation of gene expression in multicellular organisms by affecting both the stability and translation of mRNAs. miRNAs are transcribed by RNA polymerase II as part of capped and polyadenylated primary transcripts (pri-miRNAs) that can be either protein-coding or non-coding. The primary transcript is cleaved by the Drosha ribonuclease III enzyme to produce an approximately 70-nt stem-loop precursor miRNA (pre-miRNA), which is further cleaved by the cytoplasmic Dicer ribonuclease to generate the mature miRNA and antisense miRNA star (miRNA*) products. The mature miRNA is incorporated into a RNA-induced silencing complex (RISC), which recognizes target mRNAs through imperfect base pairing with the miRNA and most commonly results in translational inhibition or destabilization of the target mRNA. The RefSeq represents the predicted microRNA stem-loop. [provided by RefSeq, Sep 2009] (NCBI Entrez Gene Database, 693197)

Genes (346):
AHI1, EML5, ZNF322, GDNF, MRM3, TSG101, TRIM9, SRPRA, IPO9, ARIH1, RYBP, SEC14L1, ARRDC3, AGBL4, TFAP2A, HOXA13, TRMT13, FERRY3, TFB1M, SLC10A3, ATP8A1, TCAP, DPYSL2, PGAP2, UQCR10,
TRIM16, SRRM1, MIER3, REM1, RLIM, PPP3CB, FOXP1, FAM163A, TYW3, TCF12, CNN1, SCNN1A, SEC63, TMEM79, RHBDL3, CASC3, ASXL1, ITSN1, SYT9, CHL1, PBX1, PPP1R16B, NCALD, KCNK2, EID1,
LRRC41, M6PR, GRIP2, CELF1, NRP1, MARCKSL1, SLC38A3, BRAP, ADCY2, RTL8B, NPLOC4, HSF5, SUV39H1, VPS36, SLC6A4, KIF9, SLC30A6, DCHS1, GALNT17, ANKRD52, AKT2, LYPLA2, NUDCD3, TSR2, KCTD3,
KIAA1671, COL5A1, NUP43, NFYA, DMTN, ZC3H10, IGFN1, BAK1, LRRTM3, ISM2, CCL22, BRD4, NAGS, LZTR1, MARK2, CYP26B1, TCHP, SNCA, WTAP, USH1G, SPTLC3, SNHG28, STAC3, CHML, GLUL,
XYLT1, CSNK1G3, CHD9, BCL2L2, C2orf68, TRIM62, PHF21A, PODXL, ACTR5, BTRC, GPR68, KPNA6, SEMA3G, MEOX1, HMGB3, CAPN7, PAF1, WDR37, PEAK1, FBXO41, KLF12, PLEKHM1, RIMS3, CDS2, PLPBP,
APBB2, PTGFRN, GLG1, EGR3, ERGIC1, INO80E, ACVR2A, PIM2, LHX8, RHOH, NOL3, LHX6, PPM1A, NLGN2, GNAT1, CCR2, YEATS2, MAPK1IP1L, MICOS10, CACNA1I, LMAN2, GUCY1A2, KATNB1, SYNPO, SEPTIN3,
ARF3, TRIM10, STN1, BCORL1, NUAK1, HNRNPA2B1, PTOV1, SEMA4B, MAP2K4, ELF4, ARID4A, ZDHHC18, CELF6, DTX1, LETMD1, CSDC2, NOTCH2, ADARB2, SRSF3, TRIM44, MGME1, DUOX1, AHCYL2, CISD3, PIK3R1,
ABAT, SS18L1, RAB11FIP5, LCNL1, SHROOM4, CLASP1, FBXL19, IKZF2, TNFRSF1B, EEFSEC, OXSR1, SV2A, PPME1, SETBP1, BMPR2, DACT3, WWC1, IGFBP4, FGD3, VCPIP1, CSMD2, POLDIP2, TLN2, ATXN7L3B, NR5A1,
FZD9, ATP6V0D1, CSRNP1, MDGA1, FBXL20, ASPNAT, TBC1D13, CALM3, KLLN, CCBE1, ZNF76, CD83, NIPSNAP1, CNIH2, WIPF2, RBFOX2, ADO, MCTS1, FFAR3, CCDC69, GRIN1, TSHZ2, ELP5, RALGAPA2, DNAJC5G,
POLR2F, THRB, SRF, ITGA5, FAM53C, JUN, SDC3, USP54, STK4, NOS1, ZNRF1, ACVR1B, CPLX2, TBX15, JADE2, DIS3L2, BAIAP2L2, TSPAN18, NALF2, OTULIN, MPP2, CDH24, PTEN, ZHX3, SLC24A2,
PTPN14, FZD7, CA5B, ABHD2, TCF7L1, ZBTB7B, STK16, CCDC102A, CBFA2T2, RC3H1, RUNX3, TNRC6B, SOCS7, DDA1, AAK1, ATP1B2, OSBPL7, ST3GAL3, ATXN7L3, CNNM1, HEG1, SENP5, RAB11FIP3, KIF21B, RAB11FIP4,
PPIL6, NDRG4, CD248, CAMK2N2, SHANK3, ELFN2, PRMT2, FGF14, STX1B, SMARCD1, CACNB3, ERF, KCNQ3, VPS39, VAMP2, IGF2BP1, GZF1, PRR14L, MYO1D, GRK2, TMPPE, SP1, SLC26A9, SLC17A5, RFX1,
GNA12, CD84, TMUB1, DCBLD2, ZDHHC3, ATG4B, EFNB1, TEAD1, ADAT2, MAP3K3, SLC23A2, MMP19, ZER1, HEYL, HIC2, EBF4, ARHGAP19, BMP8B, PDE4D, ATOH8, ZMAT3, FAIM2, LHFPL4, PLEKHM3, GSK3B,
RAB22A, FOXN3, SBNO1, ST7L, PCDH11Y, PCDH11X, N4BP3, DLG2, FAM120C, WDTC1, TRABD2B, PEG3, ANKS6, STRN, HIF1AN, ATP2B2, SNX27, CNP, TTBK1, RNF157, FBXO33

Link: http://www.targetscan.org/cgi-bin/targetscan/vert_70/targetscan.cgi?mirg=hsa-miR-612
